Organism: Homo sapiens
Source: Harmonizome dataset TargetScan Predicted Nonconserved microRNA Targets
Set type: microRNA
Association: target gene-microRNA associations predicted using nonconserved miRNA seed sequences
Measurement: association by computational motif search

Genes (179):
ZNF721 ADGRF2P SLC25A16 SLC38A11 MTFMT FAM24A ASPH ZNF230 ZFAND1 ACTC1 UCHL5 GPBP1L1 FAAH2 PPM1D TMSB4Y MAGEC2 COX20 PBLD CABS1 NAT8B SLC6A17 SLC52A1 MKRN2 TCFL5 TMEM267
HES2 IBSP PGBD2 CCDC89 MFF MMP10 AADACL3 TRIP13 SLC25A45 IRF1 CHM SCD5 ZNF595 ANP32E SGPP1 KLK12 PSMD5 LOC100130705 CHKA LRRC8D KIAA0825 MSR1 LRRC1 GAA SYNPO2
ZNF264 MMAA SLC39A8 PAXIP1 ME1 PRR27 IL33R CDKL4 PDE1A AIDA CCDC186 GHSR ACADL BTLA CCR9 TRIM6 SMIM5 KLRF1 SLC11A2 SLC10A7 RNF187 IL36B TMPRSS11B LRRC38 SLC5A12
GLUL BPHL MPZL2 S1PR3 PRSS12 FHL2 EMB PTGFR ZNF805 CRHBP TNFRSF13B PGAM4 CETN1 P2RY13 DPY30 IFIT2 VASH2 ZNF492 CXCL5 RPE65 YIPF4 TSTD2 LRP1B ASB5 OSGIN2
ANO3 DEUP1 TMEM74 NOM1 SMIM43 CNDP1 SNX18 CDH10 HDAC9 PRAMEF1 SLC39A12 CHD2 VPS36 DLGAP2 GHR ZBED8 AXDND1 C7orf25 ARFGEF1 TRIM36 CES5A ZNF804A TRIP11 MED19 PAPSS2
HBS1L YWHAZ HNMT GPD2 PTPN22 TRHDE MRPL17 TM2D2 CTCFL XG RSRC1 SLC5A7 MBLAC2 TENM1 STEAP2 CAND1 RNF2 NRAS MOAP1 ZNF17 ARHGAP24 MRS2 CD1D SYPL1 RAD51B
SMU1 KMO DMRT1 SVIP ODAPH COL11A1 ADRA1A NRG4 ESCO1 ZNF98 COL19A1 VDAC2 NIBAN1 RAPGEF3 DYNLT5 KATNIP PIKFYVE TESK1 TMC8 CFLAR HS3ST5 MAST3 TRIM33 TET2 STEAP4
ZNF530 CCDC144A CNKSR2 GEMIN2

Gene set: hsa-miR-32
microRNA 32. microRNAs (miRNAs) are short (20-24 nt) non-coding RNAs that are involved in post-transcriptional regulation of gene expression in multicellular organisms by affecting both the stability and translation of mRNAs. miRNAs are transcribed by RNA polymerase II as part of capped and polyadenylated primary transcripts (pri-miRNAs) that can be either protein-coding or non-coding. The primary transcript is cleaved by the Drosha ribonuclease III enzyme to produce an approximately 70-nt stem-loop precursor miRNA (pre-miRNA), which is further cleaved by the cytoplasmic Dicer ribonuclease to generate the mature miRNA and antisense miRNA star (miRNA*) products. The mature miRNA is incorporated into a RNA-induced silencing complex (RISC), which recognizes target mRNAs through imperfect base pairing with the miRNA and most commonly results in translational inhibition or destabilization of the target mRNA. The RefSeq represents the predicted microRNA stem-loop. [provided by RefSeq, Sep 2009] (NCBI Entrez Gene Database, 407036)
Link: http://www.targetscan.org/cgi-bin/targetscan/vert_70/targetscan.cgi?mirg=hsa-miR-32
